Organism: Mus musculus
Source: miEAA, miRWalk GO mature

microRNAs (27):
- mmu-miR-541-5p
- mmu-miR-34b-5p
- mmu-miR-222-3p
- mmu-miR-340-5p
- mmu-miR-21a-5p
- mmu-miR-18a-5p
- mmu-miR-17-5p
- mmu-miR-451a
- mmu-miR-124-3p
- mmu-miR-200a-3p
- mmu-miR-425-5p
- mmu-miR-486a-5p
- mmu-miR-221-3p
- mmu-miR-149-5p
- mmu-miR-324-3p
- mmu-miR-9-5p
- mmu-miR-301b-3p
- mmu-miR-19b-3p
- mmu-miR-216a-5p
- mmu-miR-20a-5p
- mmu-miR-146a-5p
- mmu-miR-214-3p
- mmu-miR-205-5p
- mmu-miR-7b-5p
- mmu-miR-494-3p
- mmu-miR-217-5p
- mmu-miR-15a-5p

microRNA set: GO0009898 internal side of plasma membrane
